Organism: Homo sapiens
Source: Gene Ontology annotations
Aspect: biological process
Evidence codes: IDA direct assay; IEA electronic annotation; IMP mutant phenotype; ISS sequence or structural similarity

Genes annotated directly (7):
- EMP1 (epithelial membrane protein 1): involved in, IDA PMID:12107182
- ANO6 (anoctamin 6): involved in, IMP (occurs in macrophage) PMID:25651887; IEA
- PMP22 (peripheral myelin protein 22): involved in, IDA PMID:12107182
- MYLK (myosin light chain kinase): involved in, IMP PMID:20181817
- EMP2 (epithelial membrane protein 2): involved in, IDA PMID:12107182
- P2RX7 (purinergic receptor P2X 7): involved in, IDA PMID:12107182; ISS; IEA
- EMP3 (epithelial membrane protein 3 (MAM blood group)): involved in, IDA PMID:12107182

GO term: bleb assembly
The assembly of a bleb, a cell extension caused by localized decoupling of the cytoskeleton from the plasma membrane and characterized by rapid formation, rounded shape, and scarcity of organelles within the protrusion. Plasma membrane blebbing occurs during apoptosis and other cellular processes, including cell locomotion, cell division, and as a result of physical or chemical stresses.
Identifier: GO:0032060
Synonyms: cell blebbing; plasma membrane bleb assembly; plasma membrane blebbing
Parent terms: is a plasma membrane bounded cell projection assembly
